# positive regulation of hepatocyte proliferation

Organism: Mus musculus
Source: miEAA, miRPathDB GO Biological process mature

microRNAs (12):
- mmu-miR-135a-5p
- mmu-miR-135b-5p
- mmu-miR-23a-3p
- mmu-miR-23b-3p
- mmu-miR-34a-5p
- mmu-miR-34c-5p
- mmu-miR-449a-5p
- mmu-miR-449b
- mmu-miR-449c-5p
- mmu-miR-511-5p
- mmu-miR-532-5p
- mmu-miR-582-5p
